Organism: Homo sapiens
Source: Harmonizome dataset Klijn et al., Nat. Biotechnol., 2015 Cell Line Gene Expression Profiles
Set type: cell line
Association: gene-cell line associations by differential expression of gene across cell lines
Measurement: gene expression by RNA-seq

High expression (1641):
ZNF384, TPI1, EED, FOXJ2, GRIN1, ACRBP, MLF2, CHD7, CHD8, NECAP1, SCARNA12, CREBZF, YTHDF3, TOX4, METTL3, USP5, EMG1, HIKESHI, OXA1L, ENO2, GPR179, SUPT16H, NEURL4, NOP2, PHB2,
ASIC1, PRPF8, RNU7-1, GPSM1, HDGFL2, PRMT5, C12orf57, LOC284009, CLVS1, SNN, PTMS, ING4, NCAPD2, MRPL51, GPR162, ATN1, DDX24, CEP68, CDH24, PRMT5-AS1, IFT122, CAMKK1, SPTBN4, METTL17, TTC5,
JAG2, ANKRD65, PTCH2, ARRDC1-AS1, ANKRD13B, CFAP157, DAD1, ZNF462, WDR5, PEX5, TMPRSS6, LPCAT3, ZNF337, NCOA5, RAB2B, FAM227A, MTMR4, ZNF219, SEPTIN3, UCKL1, NOP56, SNORD86, VPS37D, SLC25A25, WNK1,
RALGDS, DOLPP1, APEX1, RTL6, SAFB, TTLL12, E2F1, KCNAB3, PIP4P1, PRRC2B, CBX2, YJU2, CIZ1, WRAP73, SOX12, LDLRAD3, MORC2, CACNA2D2, P3H3, ZNF385A, STK35, BRD3OS, PARP2, SNAPC4, CAMSAP1,
PAX6, RPS6KL1, ATXN7L2, TOR2A, ANP32A, DPF1, GNB3, KLHL42, VWA5B2, CCDC81, ANKRD24, TP73, TMEM132A, CLSTN3, JARID2, BRD3, PELP1, RSKR, KLHL25, SF3A2, TP53I11, SNORD62B, SYNGR1, TEF, ABCA5,
GTF3C1, EHMT1, KLC2, QSOX2, COPS7A, RABL6, NUP160, RAPSN, WDR97, NDOR1, LOC100289092, MFNG, ELOA-AS1, CELF5, LOC284837, UCKL1-AS1, EHMT2, NOTCH1, MARK4, GOLT1B, SNRNP200, PRDM12, CCDC77, NAT14, PLCH2,
CDH23, LOC100653137, KDM1A, ELOA, KATNB1, CHAF1A, RAPGEF5, TCF20, REC8, NPPA, RN7SL2, SMPD5, NUP188, ZNF571-AS1, AHDC1, SLC17A7, MIR9-3HG, TTF1, FLRT1, INKA2, ASB6, ANAPC2, HGS, SMIM45, HPCA,
TRMT61B, NAT10, SSBP3, ICE1, KLHL29, CNOT9, CABP7, HECW2, NKAIN1, KDM5A, SPTBN2, DVL2, RCOR2, CNTROB, EXOSC2, RCL1, DNMT3A, FBXL14, CNIH2, C14orf93, ZNF213-AS1, EIF2B4, WDR33, MED27, NDUFA6-DT,
CAPRIN1, TCP10L, ZSCAN2, MYADML2, PRPF6, ARL16, LINC00294, GTPBP1, DHX29, FOXO6, FUBP3, SLC8A2, ZNF79, MRPS35, SF3A1, LRRC74BNL, CENPO, GTF2A1, SLC7A7, DIRAS1, SKP2, TNRC6C, RBM23, FBRSL1, CCDC91,
TIA1, PIAS4, APTR, PROZ, FBXO3, USP11, MORC2-AS1, RFX2, KREMEN1, DPH7, GAREM2, CCNT2, IPO13, NINL, KIAA1614, PPM1G, SMIM8, KIF18B, GGH, MEGF11, MTA1, GNAZ, KIF1B, CKB, ZNF510,
SLIT1, FXR2, SVIP, LOC100507437, GTF3C5, KIF22, EML6, EXOC3L1, DYNC1H1, PPP1R10, RECQL, CEP85, KMT5C, CEP72, TECPR1, GNAO1, NELFB, UCK1, RALGPS1, CTNNBL1, MRPS34, BICRA, GIT1, SMPD3, TMEM151B,
KLHL26, CDCA5, GTPBP3, REXO4, SHF, ZNF738, HCFC1, CSNK1E, B4GALNT3, NGDN, GRID2IP, MSI1, RHBDD3, DCP1B, IGSF9, HECTD3, MAPK8IP2, CACTIN, FEM1A, SSRP1, TERF2IP, RAD52, PAGR1, MAPK8IP1, ZNF764,
ACIN1, SFPQ, FAM110A, ZNF618, LPGAT1, KIRREL2, SART1, WDCP, DOC2A, KIF5A, IMMP1L, NUP214, C9orf163, NHLH1, CRY1, LOC100294145, KIAA1143, KPNA5, ARHGAP44, SNURF, SMC6, ILF3, STX1A, SDHAP3, ELFN2,
FANCF, FNDC5, SNRPN, LAG3, ODF2, PIANP, KPTN, ZNF512B, ZBED4, CSTF3, NSMF, CHD6, NDRG4, STXBP5L, NAALADL1, SNTA1, CIPC, SMYD4, ATP1A3, PAXBP1, SPINDOC, POLRMT, SRPK3, TCP11L1, TNPO2,
STRN4, BRD1, NRXN2, RNASEH1, TAF6L, LOC100507373, FBXO21, ZBTB46, LOC646719, ACAP3, MAPK8IP3, LNP1, TMEM39B, DNLZ, SOX4, PAIP2B, ELP4, ZDHHC11B, INPP5E, ZBTB11-AS1, GATM, C20orf204, CARMIL3, SPICE1, PUM1,
REM2, MEX3A, FLJ22184, PSTPIP1, LDB3, EZH2, KHDRBS3, FBXO31, ARID1A, DHX38, TUT1, CDCA3, ZNF142, E4F1, TLCD3B, MAPKAPK5-AS1, PDXP, SLC4A1AP, FYN, SPOUT1, ZNF324, TMEM198, DDX51, DNAJC24, ZMIZ1,
NPTXR, STON2, MAST1, ZNF436-AS1, LOC729162, TEPSIN, ULK1, LRRC23, SOCS1, PVT1, RNF40, FAM222A, MAD2L2, FRMD3, NYAP1, LINC00526, OPRL1, RTN4RL2, ZNF483, COMMD9, XAB2, ARG2, AHSA1, ATG4D, CHD4,
PDRG1, PWP2, SNORD36A, MPND, THOC6, LRRC47, ZMAT5, TMEM237, KCTD17, SMARCD1, TNRC6B, FAM184A, CELF1, AUTS2, RBM10, STXBP1, C10orf95, SMARCA4, C10orf95-AS1, CHERP, ATAD3C, TTC16, UNC13A, TMEM240, RAB11FIP4,
RBFOX3, SLC68A1, MIR3911, CHD5, ATAD3A, PIN1, MAP1S, VARS1, XRCC6, CACTIN-AS1, ZNF212, SURF6, EEFSEC, INO80, NRIP2, SKIC2, KASH5, MAPT, COCH, SLC9A3-OT1, TEDC2, CCDC157, PHAF1, EPB41, GRIK5,
TUBA1A, SLC5A10, PRELID3A, PTRH1, MKS1, ZNF362, KAT8, AP5M1, METTL16, LOC648987, SPSB2, WNK2, ANGEL1, MCAT, CEP152, PIMREG, SBK1, ODAD3, CHRNA3, TBC1D24, TET3, PAXX, CASTOR3P, RTN4R, MIR1204,
NEB, OSGEP, FAM117B, LOC100127974, SLC4A8, CACNA1C, CHTF18, WDR81, KIF3C, ZC3H18, KDM6B, AMIGO1, SORD, SACK1G, EP300, PTGES2, SARM1, DIPK1B, MTREX, TGFB3, CLASP1, C19orf44, XPO5, RTN2, RACGAP1,
GUSBP1, LOC100506985, LOC150776, ZXDC, ACYP1, RSF1, CELF3, TSTD2, HES6, TTLL5, TMEM121B, SLC12A5, LOC100507460, FANCA, PLEKHG4B, ADGRL1, PHF2, TLE3, DNM1, PES1, RAPGEFL1, ZNF610, INSRR, EXOC5, ERCC6L2-AS1,
THAP7-AS1, NCAPH, ZMYND19, TSPAN18, NCS1, ACP1, TIGD3, LOC100506071, APIP, CALM1, NTMT1, PPP4R4, ARHGAP33, C19orf25, RAP1GAP2, INCENP, DTX3, GARNL3, ZNF74, TPPP, ZNF821, ZDHHC11, TUBB2B, CRAMP1, APOBEC2,
ZNF324B, GPC2, EML5, ENTR1, SAFB2, LINC01089, DHX9, DYRK2, RSBN1L, RAI1, FAM89B, GEMIN2, SCAMP5, LINC02693, EDF1, RANGAP1, MIGA2, NEO1, ZFHX2, ZNF397, ZBTB18, LUC7L, RTN3, FLJ13224, MTCL2,
CHRNB2, HERC2, ADARB1, MCIDAS, CYP2D7, CELSR3, CRY2, MDGA1, RUBCN, HNRNPH1, TRIM28, SELENOI, BCL7A, STIL, ABL1, UBE2O, SRSF1, SPHK2, CFAP298, PSMB5, SIVA1, ELP1, PRXL2B, IFT70B, PGAP1,
MAP1A, HNRNPM, GTSE1-DT, LOC100129484, TUBB3, MAST3, C17orf100, TSPYL4, UNC119, BRD2, TMCC2, TOP3A, SNHG17, SRGAP3, RFX1, GNMT, TRIM44, VASH2, PALM, ESS2, PANK2, KRABD3, CDKAL1, ENDOG, HERC2P2,
KNOP1, WASF1, MEX3B, MRPL52, UST, ZNF778, AFG2B, RBBP6, CBFA2T2, STMN1, TOP2A, NUDT14, HDGFL3, WHR1, TRIM37, ZNF326, U2AF1, EPHA10, ABCC5, MAGI2, ATP2A1, VAPB, NPPA-AS1, LIG3, LSM14B,
PELI3, BBLN, PRDM10, BRF1, DPH1, CMIP, KALRN, STX1B, GSE1, PXMP2, PANX2, GABPB1-AS1, ZNF268, DLGAP3, TUBE1, NKIRAS2, CFAP61, MIR3917, TMOD2, GKAP1, UNC79, EPC2, NOP9, TMEM169, BSN,
PIM3, DHPS, HERC1, CLTCL1, TMEM259, RASL10B, KCNN1, LOC284600, MATK, SNORD57, CAMK2B, MYC, PNN, EPHA4, H1-10, PYROXD1, RN7SL1, KIAA1958, DDX55, LINC01816, ANO8, HSF2, CEP78, VWCE, FKBP4,
MAU2, FLCN, GEN1, ACLY, CENPV, KHSRP, NANP, RPRD1B, RERE, ZNF266, CAVIN4, BEGAIN, GTF2I, FBXL16, CYP2D6, ZNF782, LIN52, RBM14, SEC16A, TAMALIN, TOP3B, PODXL2, SAPCD2, MLXIPL, ACVR2A,
HDAC5, STAT5B, TUBA1B, NAPA, ZER1, ZNF646, TMTC2, ACTR5, FANCE, MMP11, ADIPOR2, MED22, UQCC1, TTC21B, CDK9, TMEM242, PITHD1, CLEC4A, MAPRE2, KCNH4, KLC1, ASIP, RIMS3, WNT4, SNORD16,
FANCM, PKD1P1, PAQR4, ZNF343, TAF4, ZNF557, DIDO1, DEDD2, CRNKL1, ADAM11, MATCAP1, B4GALT5, PPP5C, SNORD37, SNRPB, LOC643072, ACVR1C, WDR35, HSF4, TMEM177, NUDT21, RCAN3, ZKSCAN2, CCNB1IP1, CHN1,
RING1, PDZD4, ARID1B, TXNDC16, GTF3C4, PLA2G4B, GTSE1, FAM131B, CEP104, EVL, PPM1L, TMEM203, PDHX, ANK2, LOC100130219, PSMF1, SYP, EIF2B3, PRR3, TAF1C, ZNF263, SNORA64, TNFRSF18, SGSM2, DDX5,
PXMP4, PAK6, ID2-AS1, MIR4292, QSER1, TUBGCP6, RAD51AP1, TUBA8, EEF1A2, SCARNA10, SIRAL2, SLX9, ERCC3, TUG1, PDE2A, FAM229B, STARD9, BEX3, MPV17L2, RCC2, HDAC2, TAB1, LOC645405, RALY, LINC00641,
CSNK1G2, SBF1, FJX1, GPRIN1, APOL4, CTU2, HOXA-AS3, XRN2, PELI2, FAM168B, SF3B2, SURF2, ZNF594, PTBP1, SOCS7, THBS3, ACVR2B-AS1, GCDH, ZNF428, PRPSAP2, GFOD2, CAD, NFIA, COQ8A, PDZD7,
PPM1E, ANK3, MYO1H, PAXBP1-AS1, MRPS2, ZNF8, FBLN1, SKA2, GLCE, FZD1, FAM131A, SSC4D, PHTF1, SRRM5, PNPLA3, PSD, RPL13P5, PTPDC1, CRYBG3, ZNF254, RAB3A, SPATC1L, CRACD, SCHIP1, CENPF,
ZNF559-ZNF177, SECISBP2, SLC46A1, ZNF385C, MYEF2, NUMA1, DDX1, G2E3, RHBDL3, PIK3R4, CSNK2A1, DYDC2, RAB40C, SYT2, ZNF559, TIAM1, CACNA1I, KLHL28, MGAT5, KCNH3, BRSK2, CAMTA1, SH2D3C, PHF5A, TFR2,
PCNT, MEN1, ZIC2, TBX1, GIGYF1, RNPS1, PRPF3, SLC12A6, PARP16, FAM171A2, CEP131, ATAT1, CDK5RAP1, CACNA1A, TFAP4, C21orf58, ATP6V1G2, ARHGEF4, MDN1, ELAPOR2, MTCL3, MICAL3, C22orf39, YPEL1, CDK5R1,
IQCJ-SCHIP1, DKC1, ZBTB11, PCNA-AS1, PACS2, BAZ1A, DOHH, TICRR, ARL15, GAPDH, SAMD14, ARHGEF25, COLEC11, APBA1, ZNF708, KIFC1, ATF5, SET, SPECC1L, GMEB2, ARMH4, XRCC3, ADGRF3, MGC27345, BICDL1,
HNRNPU, HSDL2-AS1, SCG5, SMKR1, ACOT2, NELFE, TMEFF1, BCOR, PLCG1, AKAP8L, CCDC14, NKD2, MIR4751, FHOD3, TMPO-AS1, TRRAP, PARP11, FTCD, GPHN, SSH2, RIC8B, LOC100506639, TMC2, MAP3K10, LOC646903,
EMILIN3, H1-10-AS1, TRUB2, USP37, CHST5, IL4I1, INPP5K, GDF1, KIF28P, KIDINS220, POLE, EFNB3, DISP2, MNT, PRKX, RASGRF1, FOXO3B, PFAS, SIRT6, RHOT2, NRARP, UBAC1, NTHL1, DGKZ, PATZ1,
RBFOX2, MED25, TTN-AS1, ATL1, SPAG5, POLR2C, LOC100288152, TRMT61A, NAPB, ATAD2B, LOC100128288, SART3, EFCAB5, CEP97, DDB1, DAAM1, PKD1, MIR600HG, ZNF550, REPS1, PDPK1, EMID1, PREX1, ZCCHC14, REXO1,
TIMM29, DLG4, CELSR2, NUP155, PPP2R5D, RNF138, IPO5P1, ZBTB39, STAB2, CRSP8P, PTCH1, NCOA6, EWSR1, CCDC34, ERFE, MCM7, CYB561D1, MIR1292, PRDM15, SPEG, BCAS3, MRPS26, USP31, ADAM22, PHOSPHO2-KLHL23,
DAGLA, PLPPR3, TUBB4B, ADCY3, SCARNA17, SETD1A, DNMT1, BUB1B, CNBD2, SSNA1, LOC100130548, ARHGEF7, CERK, UPF1, CCP110, POLR3F, POLR3H, AIRIM, MIR4793, CRHR1, SHPRH, DHX35, APC2, INTS4, MMEL1,
JMJD7-PLA2G4B, UBE2T, NRDE2, LINC00667, SPOCK2, SYT7, SCML2, RALGAPA2, STAC2, TTF2, KLHL23, ABHD10, SRRT, TTC7B, TTLL7, SUPT7L, BTBD2, ATXN7L3B, PICALM, MAN1C1, GID8, APLP1, SEMA6C, TSPAN9, WDR90,
TRIM13, CYTH2, ZNF774, RRM2, XPO6, WDR25, SPTB, LYSMD4, TMEM74B, RUNDC3A, PPP4R3A, PRPF19, WDR74, REV3L, NUP62, JADE3, DDX23, DNAAF3, FAF1, VPS4A, RHNO1, THAP11, WIZ, CCNT2-AS1, SHANK3,
ASXL2, TCF4, PNPLA7, ZNF670, NUMBL, LOC90834, POLDIP3, PAPOLG, CREB1, IL12RB2, CCDC74A, KIF7, TIAM2, CACFD1, GK5, CKAP5, TTBK2, TMEM151A, RBM14-RBM4, STK40, HS6ST1, CBX6, SMAD4, C1QL1, BRSK1,
PNMA1, ARID4A, CMTR1, SRSF11, ADCY4, RANBP2, DUBR, FAABTP, SS18L1, CPNE1, NOL9, MAP6D1, LINC01128, TOGARAM1, ASRGL1, ASTN2, FAM171B, PRC1, TSPAN7, TIMM44, MAZ, ATP9A, MUM1, SNORD56, C2orf81,
PLCB1, KCNJ14, ARVCF, NPHP4, GEMIN8P4, LRRC49, ZC3H7B, ZNF48, TJP3, FLACC1, MGA, HAUS5, SFSWAP, ZNF132, COL2A1, LRFN1, MORN1, MANEAL, CRTC1, NAPA-AS1, PLD6, DSTNP2, ATP7B, MACROH2A2, FUT2BP,
FAM184B, TEDC1, SRRM3, AFDN, TYRO3, CDIP1, SELENOO, ATP6V0E2-AS1, CNBP, ANKH, PLEKHJ1, ICOSLG, RBM25, RPAIN, EIF4A3, HCG18, COQ4, ROBO3, ALX3, MUC3A, PRPH, ZNF785, SDCBP2-AS1, SMARCB1, MAFG-AS1,
FAM161A, VEZF1, ZNF282, PIK3R2, ERVK3-1, DTNB, CPLX1, TARDBP, PCNA, CA11, TBPL1, SRSF5, VAV2, ALKBH1, HAUS7, PSMC3IP, MTMR3, CRCP, RFX3, RC3H2, SNHG10, SAXO6, KLF7, ARL6IP6, EFR3B,
PQBP1, STMN3, KRABD2, COL9A2, GPS2, SLC25A29, LTB4R, ELAVL1, ZNF772, CXXC1, LINC01521, CERS1, SYNE2, ERC1, MYCL, TENT4A, TSC2, SIPA1L2, PCCB, FUZ, BSDC1, CAMKK2, RPGRIP1, NCOR2, ACVR2B,
YTHDF1, WDR7, RAB15, MEST, TMEM97, LMNB2, LOC653712, RASGRP1, TRIM9, MIAT, TFDP2, SLC60A1, PVRIG, HMGN2, EFTUD2, SPATA17, SNHG19, PMPCA, MTMR9LP, SLC2A8, SLC9A3, ALG1L1P, SYN1, PUM3, DZIP3,
SF1, C17orf75, KLHDC2, ZNRF3, IDH2, KSR1, C12orf76, KIF15, C1orf35, POLR2F, DPY19L2P2, OSBP2, NCAPH2, JUND, IFT70A, NRF1, CREBBP, ZNF3, LRRC37A4P, LINC02210, EDC3, USP49, WDR62, SLC30A3, SCN8A,
GPR155, NOC4L, MAP2, MLLT11, ZNF92, NCBP1, GZF1, GDI1, ZNF227, GSK3A, MFAP4, HAGH, LINC00652, CASP8AP2, ACOT1, ILF2, FAM241B, NUDT16, NUBP2, SNRNP70, NDUFC2, KYAT1, PIK3R3, BAIAP2-DT, FAXC,
SLC25A41, FLVCR1, QRICH2, TRAPPC12, MIR1281, ELMO2, KDM4A, SNORD110, ZNF830, PANK4, PARP6, MBD4, SNRPD3, FKBP3, ABI2, CD2BP2, ELP5, ARHGEF17, ZNF317, PDZD2, TSNARE1, CBX5, RTEL1, PAQR3, NPR1,
WDR24, NDUFB11, AGBL5, RASL11B, TUBB2A, ANKDD1A, SEMA6B, GLS2, KDM4B, LPCAT1, PARP1, LOC100129924, SLC26A10P, AAR2, TRIM36, PRDM2, CDK20, STAG3, NUP35, SAMD1, TARS3, CAMSAP3, TNFRSF13C, PHF12, DYNC2I2,
RAB11FIP3, TBC1D13, MIR3064, ECSIT, TPX2, DDX49, ACD, FBXL8, ZNF775, PSMA3-AS1, YRDC, IFT140, ZNF609, RFX7, TMEM88, MIR5047, MFSD2A, ZNF664, ZNF417, SENP3, PRR5, MPL, LOC729088, GCAT, ZNF146,
GPLD1, CTXN1, FRS3, DOT1L, HDHD5, CITED1, UBR4, ZBTB48, ANKRD36, PCIF1, RAPGEF4, DLL3, SPSB3, CCNL2, RIOX1, RBM4B, AKR7A2, SGF29, KHK, TRAF6, GADD45A, HIRA, DHX34, CLCN6, FSD1L,
UBE2C, CHCHD6, MIR4749, HAUS8, DNAJC27, NPDC1, MAP1B, ACE, ZSWIM5, CATSPERG, MCM8, SPEN, VAMP1, BAHCC1, LOC100507346, S1PR5, E2F2, SSR4P1, PABPN1, SH3GLB2, MARCKSL1, DPY30, SGTA, PRP4K, CBARP,
SRCIN1, HNRNPA1, PI4KA, PPP1R13B, MCF2L, SPATA33, KAT7, USP1, GHRL, RPL41, ETFA, GNG4, CMA1, CEP128, ORC6, GNRH2, DDX27, SRSF2, ACTR3B, HSP90AA1, EDC4, DOP1A, TRAF2, GTF3C2, SLC25A6,
CLCN5, SFI1, SCAF4, MIIP, BLMH, KIZ, SEPTIN4, PTOV1, ACVR1B, NASP, NKPD1, SENP3-EIF4A1, GCSAM, TMEM126B, MVK, DDX17, CRISPLD2, TMEM145, YEATS2, ZNF286A, CEL, EPN2, GATC, CEP170, SMARCA2,
KANSL3, BCL2L2-PABPN1, WDR47, PRMT6, ZNF414, SAC3D1, RASA4, PHIP, DMTF1, ASF1A, HSD11B2, ANAPC7, LCMT1, SLC24A5, ZNF81, ZNF436, ZC3H7A, KANSL1, SNRPA, NIPSNAP1, BEND3, GFOD3P, UBR7, SHISAL2B, FAM120B,
GPATCH2L, RGS11, IRGQ, RNF144A, AKAP5, PFKM, HEATR6, KAT14, CBY1, PHKA2-AS1, UBE2G2, CABLES2, FBXO10, MAPK12, JRK, TRIT1, ZC3H4, CEP85L, DXO, MOAP1, ITGB1BP2, ZNF513, LTB4R2, NRCAM, RIF1,
PICK1, CABIN1, MYCBP2, RGS16, ASIC3, UBTF, PDXDC2P, MVB12B, ZNF10, KLHDC3, UBOX5, RRP1B, LOC100507462, GPM6B, ZNF460, POLR2A, RASA4B, HMGA1P8, ZNF177, ARNT2, PPAN, CHFR, SINHCAF, SCAND1, MUTYH,
LOC100630918, POLD1, PUS7, ZNF260, IL18BP, ZNF543, ATAD5, WDR83, EFHC1, RUVBL1, PCED1A, AKR1A1, MED9, LINC00938, NYNRIN, AAMP

Gene list: NCI-H2171
disease: carcinoma; small cell lung cancer (lung primary) (Cell Line Ontology, CLO_0008060)
